# hsa-miR-873-5p

Organism: Homo sapiens
Source: ENCORI (starBase), predicted sites supported by Argonaute CLIP-seq

Targets (2422):
AAGAB AAK1 ABAT ABCA1 ABCA2 ABCD3 ABCE1 ABCF2 ABCG2 ABHD2 ABI2 ABL2 ABLIM1 ABLIM3 ABT1 AC004997.1 AC011455.2 AC015813.2 AC018523.2 AC068831.6 AC068946.2 AC069288.1 AC073508.2 AC078927.1 AC087721.2
AC091167.2 AC093525.2 AC093884.1 AC105052.3 AC124312.1 AC131160.1 AC137834.1 AC244197.3 AC253536.7 ACBD3 ACBD5 ACOT8 ACSL4 ACTR2 ACVR1B ACVR2B ADAM17 ADAM19 ADAM9 ADAMTS1 ADAMTS12 ADAMTS4 ADAMTSL1 ADCY3 ADCY6
ADCY9 ADGRF5 ADGRG1 ADGRL1 ADGRL2 ADPGK AF241726.1 AFAP1 AFF4 AGAP3 AGFG1 AGO1 AGPAT3 AGPAT5 AGRN AHCYL2 AHNAK AHNAK2 AK2 AK3 AK4 AKAP1 AKAP11 AKAP13 AKAP9
AKT1S1 AKT3 AKTIP AL031708.1 AL049629.2 AL049844.1 AL121758.1 AL135905.2 AL355312.5 ALAD ALDH18A1 ALG11 ALG3 ALG9 ALPK3 AMER1 AMMECR1L AMOTL2 AMPD2 ANAPC13 ANGEL1 ANK2 ANKLE2 ANKRD1 ANKRD27
ANKRD39 ANKRD46 ANKRD50 ANKRD52 ANKS6 ANO5 ANP32B ANPEP ANTXR1 ANXA2 AP001931.2 AP1M1 AP1S3 AP2B1 AP3D1 AP3M2 AP3S1 APEX2 APLP1 APLP2 APOBEC3C APOLD1 APP APPBP2 APPL2
AQP4 AREL1 ARF3 ARF4 ARF5 ARF6 ARFGAP3 ARFGEF1 ARFIP1 ARGLU1 ARHGAP1 ARHGAP11A ARHGAP17 ARHGAP18 ARHGAP23 ARHGAP32 ARHGAP35 ARHGAP5 ARHGEF11 ARHGEF12 ARHGEF2 ARHGEF3 ARHGEF6 ARHGEF7 ARID2
ARID5B ARIH1 ARL10 ARL4A ARL4C ARL8A ARL8B ARMC5 ARMC8 ARPC4 ARPP21 ARRDC3 ARRDC4 ARSB ARSJ ASAH1 ASAP2 ASB1 ASCC2 ASPH ASXL1 ATAD1 ATAD2 ATF3 ATG10
ATG13 ATG14 ATG9A ATL1 ATL2 ATMIN ATOX1 ATP13A3 ATP1A3 ATP1B1 ATP1B2 ATP2A2 ATP2B1 ATP2B4 ATP5ME ATP6V0A1 ATP6V0B ATP6V0C ATP6V0E2 ATP6V1A ATP6V1C1 ATP6V1D ATP6V1E1 ATP7B ATP8B2
ATP9A ATPAF1 ATRX ATXN1 ATXN2L ATXN3 ATXN7 AUTS2 B3GALT6 B4GALT1 B4GALT5 BACE1 BAG2 BAHCC1 BAHD1 BAIAP2 BAP1 BAZ1A BAZ1B BAZ2A BBX BCAP31 BCAT1 BCL10 BCL2
BCL2L11 BCL2L13 BCL2L2 BCL3 BCL9L BECN1 BEGAIN BEND4 BET1L BEX5 BHLHE40 BICD2 BICRA BIN1 BLCAP BLOC1S2 BLOC1S5 BLTP1 BLTP3A BMI1 BMP1 BMP2K BMP7 BMPR2 BNIP3L
BOD1 BPNT2 BPTF BRD4 BRI3BP BRMS1L BSDC1 BTBD19 BTBD2 BTBD7 BTBD9 BTF3L4 BTG2 BTN2A1 BUB3 C11orf58 C18orf54 C19orf47 C1orf116 C1orf21 C1orf226 C1QTNF6 C1RL C3orf52 C5orf24
C6orf120 C6orf89 C9orf78 CAAP1 CAB39 CABLES1 CACNA1H CACNA1I CACNA2D1 CACNB4 CACUL1 CAD CADM1 CADM3 CADM4 CALCOCO1 CALCRL CALD1 CALM1 CALM3 CALR CALU CAMK2D CAMK2G CAMK2N1
CAMK2N2 CAMK4 CAMKK2 CAMSAP2 CANX CAP1 CAPN1 CAPN2 CARD10 CARD8 CARNMT1 CASP2 CASTOR1 CASZ1 CAV1 CAV2 CAVIN2 CBFB CBL CBS CBX2 CBX3 CBX5 CBX6 CBY1
CC2D1B CCDC117 CCDC25 CCDC50 CCDC6 CCDC82 CCDC85C CCDC88C CCN1 CCN5 CCND1 CCND2 CCNF CCNG2 CCNK CCNL2 CCNY CCP110 CCPG1 CCSER2 CCT3 CD151 CD200 CD274 CD276
CD44 CD47 CD59 CD81 CD83 CD93 CDC123 CDC14A CDC25B CDC42BPA CDC42BPB CDC42EP3 CDC42SE1 CDCA7L CDCP1 CDH5 CDIP1 CDK12 CDK16 CDK17 CDK2AP2 CDK6 CDKN1A CDKN1C CDKN2A
CDR2 CDV3 CDYL2 CEBPG CELF1 CELSR2 CELSR3 CEMIP2 CENPX CEP170B CEP85 CEP97 CERS1 CERS6 CFAP20 CFAP97 CFL1 CFL2 CGNL1 CHAC1 CHAF1A CHD1 CHD2 CHD4 CHD8
CHEK1 CHERP CHKB-CPT1B CHMP1A CHMP1B CHMP2B CHMP3 CHPT1 CHRAC1 CHST1 CHSY1 CHTF8 CHUK CILK1 CIT CITED2 CITED4 CKAP4 CLCF1 CLDN1 CLDND1 CLEC11A CLEC17A CLIC4 CLIP4
CLMP CLN6 CLOCK CLPP CLSTN1 CLSTN3 CLTC CLUH CMIP CMTM4 CMTM7 CMTR1 CNN3 CNNM4 CNOT1 CNOT12 CNOT6 CNOT9 CNP CNTN2 COG8 COL12A1 COL18A1 COL1A1 COL27A1
COL2A1 COL5A1 COL5A2 COL6A2 COL6A3 COLEC12 COLGALT1 COPA COPB1 COPRS COPZ1 CORO1B CORO1C COTL1 COX6C CPA4 CPEB1 CPNE3 CPNE8 CPSF6 CPSF7 CPT1B CRAMP1 CRAT CRBN
CRCP CREB3L2 CREBBP CREBL2 CREBRF CREBZF CRIM1 CRK CRKL CRTC3 CRY2 CRYBG3 CSDE1 CSF3 CSK CSNK1A1 CSNK1E CSRNP2 CSTF1 CTDSP2 CTDSPL CTDSPL2 CTH CTNND1 CTR9
CTSA CTSS CTSZ CTTN CTTNBP2NL CTXN1 CUL2 CXCL1 CXCL12 CXCL16 CXCL5 CXXC5 CYB561D1 CYB5B CYBRD1 CYLD CYP27C1 CYTH2 DAP DAZAP1 DBNDD1 DBNDD2 DCAF10 DCAF7 DCBLD2
DCK DCLRE1B DCP1A DCP2 DCTN1 DCTN3 DCTN5 DCTPP1 DCUN1D4 DDAH1 DDB2 DDHD2 DDIT4 DDT DDX11 DDX17 DDX46 DDX5 DDX52 DENND10 DENND11 DENND1A DENND5A DENND5B DERA
DERL1 DERL2 DERPC DFFA DGKD DGKQ DHCR24 DHTKD1 DHX9 DIAPH1 DICER1 DIDO1 DIP2A DIRAS1 DIRAS2 DIXDC1 DKC1 DLC1 DLD DLG1 DLG3 DLST DMD DNAJB1 DNAJB14
DNAJB6 DNAJB9 DNAJC25-GNG10 DNAJC5 DNAJC8 DNAJC9 DNM3 DNMT1 DOCK4 DOLPP1 DPAGT1 DPF2 DPP6 DPP8 DPY19L1 DPY19L4 DPYSL2 DSC2 DST DSTYK DUSP2 DUSP3 DYNC1LI2 E2F2 E2F3
E2F4 E2F7 ECHDC1 EDEM1 EDF1 EED EEF1AKMT3 EEIG1 EFEMP1 EFNB3 EFS EGFR EGLN3 EGR3 EHD1 EHD2 EI24 EIF1AD EIF1AX EIF2AK1 EIF2AK2 EIF2S1 EIF4A2 EIF4E EIF4G1
ELAPOR1 ELF4 ELL ELMO1 ELMOD1 ELN ELOF1 ELOVL2 ELOVL6 EMC1 EMCN EML4 EMP1 ENAH ENPP1 ENPP4 ENSA ENTPD4 ENTPD5 EP400 EPAS1 EPB41 EPB41L2 EPC1 EPHA2
EPN1 EPS15 ERCC6 ERI1 ERLIN1 ERMP1 ERRFI1 ETFRF1 ETV3 ETV5 EXOC4 EXOC7 EXOSC10 EXOSC6 EXTL3 EYA3 F11R FAABTP FAF2 FAIM2 FAM107A FAM124B FAM135A FAM167A FAM168A
FAM169A FAM171A1 FAM171B FAM199X FAM20B FAM217B FAM219A FAM222B FANCC FBN1 FBN2 FBRS FBXO10 FBXO16 FBXO17 FBXO22 FBXO28 FBXO34 FBXO41 FBXW11 FCMR FCRLA FEN1 FGF1 FGF13
FGF2 FGFR1 FHIP1A FIGNL2 FJX1 FKBP14 FKBP1A FKBP5 FKTN FLII FLOT2 FMNL2 FMNL3 FMR1 FN1 FN3KRP FNBP1L FNDC3A FNDC3B FOLR1 FOS FOSL1 FOSL2 FOXA1 FOXC1
FOXD2 FOXJ2 FOXK1 FOXK2 FOXN2 FOXO1 FOXO3 FOXP1 FOXP4 FRAT2 FRK FRS2 FSTL1 FTSJ3 FURIN FUS FXN FYCO1 FYTTD1 FZD5 G3BP1 G6PC2 G6PD GABPA GALNT1
GALNT2 GATA4 GATAD2B GATD1 GCG GCN1 GCOM1 GDF1 GDF15 GFAP GFRA1 GGA2 GGNBP2 GGT5 GID4 GIGYF1 GINS3 GIPC1 GIT2 GJA1 GK5 GLI3 GLO1 GLOD4 GLS
GLTP GLYR1 GMFB GMFG GNAI2 GNAI3 GNAQ GNAS GNB4 GNG10 GNG4 GNL3L GNS GOLGA3 GOLGB1 GOLM1 GOLPH3L GOLT1B GORASP2 GOSR2 GPATCH8 GPBP1 GPC4 GPD1L GPI
GPM6B GPR107 GPR3 GPRC5A GPX1 GRAMD2B GREB1 GREM1 GRIK2 GRM1 GRSF1 GSPT1 GTF2A1 GTF2E2 GTF3C4 GTPBP2 GXYLT1 GYG1 GYS1 H2AZ2 H3-3A H4C14 H6PD HACD3 HBA1
HBEGF HCFC1 HCLS1 HDAC1 HDAC7 HDGF HDLBP HEG1 HERPUD1 HFE HGSNAT HIC2 HIF1AN HIPK1 HK2 HLA-C HMG20A HMGA2 HMGCR HMGCS1 HMGCS2 HMGN2 HMGN4 HMOX1 HNRNPA3
HNRNPAB HNRNPC HNRNPDL HNRNPK HNRNPL HNRNPUL1 HOMER1 HOPX HOXA3 HOXA5 HOXA9 HOXB5 HOXC8 HOXD3 HP1BP3 HPCAL1 HPCAL4 HPS4 HRK HS3ST1 HS3ST3B1 HSF2 HSPA12A HSPA4L HSPA9
HSPD1 HSPH1 HTD2 HUS1 HYCC1 HYOU1 IAPP IARS2 IBA57 ICA1L ICAM1 ICE1 ICMT ID3 IDS IER2 IFNGR2 IFRD2 IFT56 IGF1R IGF2BP1 IGF2R IGFBP4 IGSF11 IKBKB
IL1A IL1RAP IL2RG IL32 IL6ST ILF3 IMPACT IMPDH1 ING1 ING5 INO80 INO80C INPP5A INSIG1 INSIG2 INTS11 INTS14 INTS2 INTS3 IPO5 IPO9 IPPK IREB2 IRF2BP2 IRF3
IRF4 IRS2 IST1 ISY1 ITCH ITGA2 ITGA3 ITGA5 ITGA6 ITGB3 ITGB8 ITSN2 IVD JADE1 JAM3 JCAD JMJD8 JMY JPT2 JRK JUND JUP KANK1 KANSL3 KAT14
KAT6A KATNBL1 KBTBD2 KCNB1 KCNC4 KCNK1 KCNMB4 KCTD12 KCTD13 KCTD2 KCTD5 KDELR2 KDM2A KDM3A KDM3B KDM4A KDM5B KHDRBS1 KHSRP KIAA1958 KIF13A KIF1A KIF2A KIF4A KLF13
KLF4 KLHDC10 KLHL12 KLHL18 KLHL21 KLHL28 KLHL8 KLHL9 KMT2A KMT2C KMT2D KMT2E KPNA1 KPNA6 KRAS KRT80 KSR2 L1CAM L3MBTL2 LAMC1 LAMP2 LAMTOR1 LANCL1 LAPTM4B LARP1
LARP1B LARP4B LASP1 LATS2 LBH LCLAT1 LCMT2 LDAF1 LDLR LEMD3 LEPROTL1 LETM1 LGALS3BP LHFPL2 LIFR LIMCH1 LIMK2 LIN7B LIN7C LIPG LITAF LIX1L LMAN1 LMAN2 LMBR1
LMNB2 LNPEP LONP2 LPIN2 LPIN3 LPL LPP LRATD2 LRIG2 LRP11 LRRC1 LRRC10 LRRC14 LRRC41 LSM11 LSM5 LTAP1 LUZP1 LYPD3 LYRM7 LYSMD3 LZTFL1 M6PR MAD2L1BP MAEA
MAFF MAFG MAGEE1 MAGEF1 MALL MAML3 MAN1A2 MANBAL MANF MAP1B MAP1LC3A MAP1LC3B MAP2K1 MAP2K4 MAP3K12 MAP3K3 MAP4K3 MAP4K4 MAP6D1 MAPK1 MAPK12 MAPK1IP1L MAPK8 MAPKAPK2 MAPKAPK3
MAPKBP1 MAPRE2 MARCKSL1 MARK3 MAST4 MAT2A MATCAP2 MATN3 MATR3 MAVS MAX MAZ MBD2 MBD3 MBNL2 MBOAT2 MBP MBTPS1 MCFD2 MCL1 MCM2 MDM2 MEAF6 MECP2 MED1
MED15 MED20 MED24 MED28 MED29 MEF2D MEGF9 MEN1 METAP1 METAP2 MEX3B MEX3C MFHAS1 MFN1 MFN2 MGAT2 MGAT5 MGLL MGP MICALL1 MICOS10 MID1IP1 MIDEAS MIDN MIEF1
MIER3 MIMS1 MIMS2 MINDY2 MINK1 MKI67 MKNK1 MKNK2 MLEC MLLT1 MLLT11 MLXIP MLYCD MME MMP16 MMP2 MMRN2 MMS22L MN1 MNT MOB3A MORN4 MOSMO MPDU1 MPLKIP
MPRIP MRE11 MRFAP1 MRM2 MROH7-TTC4 MRPL11 MRPL19 MRPL4 MRPL42 MRPS10 MRPS14 MRPS27 MRRF MRS2 MRTFA MSL1 MSMO1 MSRB1 MST1R MTAP MTCL2 MTDH MTF2 MTFR1 MTHFR
MTMR12 MTMR2 MTMR3 MTMR6 MTPN MTR MTRR MTSS1 MTSS2 MUCL1 MUL1 MXD4 MXI1 MYADM MYCT1 MYD88 MYDGF MYEF2 MYL12A MYLK MYO5A MYO9A MYOF MYPOP MYRF
MYSM1 MYZAP N4BP1 NAA30 NAA40 NAA50 NAA60 NAB1 NABP1 NACC1 NAGPA NAPB NARS1 NARS2 NAV1 NAV2 NBDY NBR1 NCAPD2 NCBP3 NCDN NCEH1 NCKAP5L NCLN NCOA2
NCOA3 NCOA6 NCS1 NCSTN NDFIP2 NDRG4 NDST1 NDUFB4 NDUFS4 NDUFS5 NECAP1 NECTIN1 NECTIN2 NEDD4L NEDD8 NEDD9 NEGR1 NEK6 NEK7 NELFB NEMP1 NEO1 NET1 NF1 NF2
NFAT5 NFATC2 NFATC2IP NFE2L1 NFE2L2 NFIA NFIB NFIX NFKBIB NFYB NGLY1 NGRN NHLRC2 NHLRC3 NHSL3 NIBAN1 NIBAN2 NID2 NIN NIP7 NIPA1 NIPAL3 NIPSNAP1 NISCH NKAPD1
NKIRAS2 NLGN2 NOG NOL4L NOL6 NOL9 NONO NOTCH2 NPAS2 NPEPPS NPLOC4 NPPA NPTN NPTX1 NR1D2 NR2C2 NR4A2 NRAS NRBP2 NRGN NRIP1 NRSN2 NRXN3 NSD2 NSD3
NT5C3B NTRK2 NUB1 NUDCD3 NUDT16L1 NUDT3 NUFIP2 NUMA1 NUP133 NUP210 NUS1 NUSAP1 NXF1 OAZ2 OBI1 OCRL ODF2 OGA OGT OLIG1 ONECUT2 ORAI1 ORAI2 ORAI3 OS9
OSBPL11 OSBPL3 OSTC OSTM1 OTUB1 OTUD3 OTULIN OXSR1 P2RX5 P4HA2 PABIR2 PACSIN2 PAFAH1B1 PAFAH1B2 PAGR1 PAK2 PALM2AKAP2 PALS1 PAM PAN2 PAN3 PANK3 PAPOLG PAPPA PAPSS2
PATL1 PATZ1 PBRM1 PCDH1 PCDHGA1 PCDHGA10 PCDHGA11 PCDHGA12 PCDHGA2 PCDHGA3 PCDHGA4 PCDHGA5 PCDHGA6 PCDHGA7 PCDHGA8 PCDHGA9 PCDHGB1 PCDHGB2 PCDHGB3 PCDHGB4 PCDHGB5 PCDHGB6 PCDHGB7 PCDHGC3 PCDHGC4
PCDHGC5 PCID2 PCMTD2 PCNP PCNX4 PCYT1A PDCL PDE2A PDE3A PDE4B PDE4D PDF PDGFA PDGFC PDIA5 PDIA6 PDIK1L PDK4 PDLIM5 PDP1 PDP2 PDPN PDPR PDS5A PDSS2
PDXK PDXP PEA15 PEAK1 PEAR1 PEBP1 PECAM1 PEDS1 PEF1 PEG10 PELO PEX19 PFDN5 PFKFB3 PFN2 PGAP1 PGAP2 PGK1 PGM1 PGM2L1 PHACTR2 PHACTR4 PHAF1 PHB1 PHC3
PHF12 PHF13 PHF2 PHF20 PHF6 PHYKPL PIAS2 PIAS4 PIGA PIGM PIGO PIGS PIK3C2A PIK3CB PIKFYVE PIP4K2B PIP4P1 PIP4P2 PIP5K1A PIP5K1C PISD PITHD1 PJA1 PKD1 PKD2
PKIA PKM PKP2 PLAGL2 PLBD2 PLCD3 PLD1 PLD2 PLEKHA2 PLEKHH1 PLK2 PLOD1 PLOD2 PLOD3 PLPP1 PLS3 PLSCR3 PLXNA1 PLXNA2 PLXNB2 PLXND1 PMAIP1 PMEPA1 PMM2 PMS1
PNMA2 PNMA6A PNN PNP PNRC2 POGK POGZ POLDIP2 POLDIP3 POLE POLE4 POLK POLR1D POLR1F POLR1G POLR2D POLR2E POLR2J3 POLR3D POLR3H POM121 POM121C POMGNT1 POP7 POT1
POU2F1 POU2F2 POU3F2 PPARA PPARD PPCDC PPDPF PPFIA1 PPIE PPIF PPIL4 PPM1A PPM1B PPM1F PPM1H PPP1CA PPP1CB PPP1CC PPP1R13B PPP1R14C PPP1R15B PPP1R3B PPP1R3D PPP1R3E PPP2CA
PPP2R1B PPP2R2A PPP2R5C PPP2R5E PPP3CB PPP3R1 PPP4R3B PPT1 PPTC7 PRAG1 PRC1 PRCP PRDM4 PRDX5 PRDX6 PREB PREX1 PRICKLE2 PRKAA1 PRKAR1A PRKAR2A PRKCA PRKDC PRLR PRPF19
PRR14L PRRC1 PRRC2C PRRG1 PRTG PSAP PSD3 PSEN1 PSIP1 PSKH1 PSMA1 PSMB2 PSMD10 PSMD3 PSMD7 PSME1 PSME3 PSMF1 PSMG1 PSPC1 PSRC1 PTBP1 PTCHD1 PTEN PTGES2
PTGES3 PTGFRN PTP4A1 PTPA PTPN1 PTPN12 PTPN13 PTPN9 PTPRE PTPRJ PTPRK PTTG1IP PUDP PURB PUS7 PUS7L PXK PXN PXYLP1 PYGO2 QDPR QKI R3HDM2 RAB10 RAB11A
RAB11FIP3 RAB12 RAB14 RAB1A RAB1B RAB21 RAB31 RAB35 RAB3B RAB3C RAB3GAP1 RAB5B RAB5IF RAB8B RABGAP1 RABL6 RAD1 RAD21 RAD23B RAD51AP1 RAF1 RAI1 RALBP1 RALGAPB RALGPS2
RANBP9 RANGAP1 RAP2C RAPGEF1 RAPGEF4 RAPGEF6 RARG RASA1 RASAL2 RASGEF1B RASSF5 RAVER2 RBFOX1 RBFOX2 RBL2 RBM14 RBM14-RBM4 RBM18 RBM20 RBM23 RBM26 RBM27 RBM33 RBM39 RBM4
RBM47 RBMS2 RBPMS RBPMS2 RBSN RC3H2 RCAN1 RCC1 RCHY1 RCOR1 RDH11 REEP3 REEP4 REEP5 RELL1 REPS1 RERE REST RET RETREG2 RETREG3 RFTN2 RFX7 RGCC RGL1
RGMB RGS2 RGS3 RGS5 RHBDD2 RHBDF1 RHOT2 RHOU RHPN1 RIC8A RICTOR RIF1 RILPL2 RIMS3 RIMS4 RIPK1 RLIM RMDN3 RMI2 RMND1 RMND5B RNASE1 RNF10 RNF111 RNF169
RNF19A RNF2 RNF217 RNF220 RNF38 RNF4 RNF43 RNF44 RNMT RNPEP ROBO1 ROCK2 RORA RPA2 RPE RPIA RPL28 RPL31 RPP14 RPRD1A RPRD1B RPS10-NUDT3 RPS19BP1 RPS23 RPS27L
RPS6KA2 RPS6KA3 RPS6KA4 RPS6KB1 RPUSD3 RRAGD RREB1 RRP7A RSBN1 RSF1 RSL24D1 RSRP1 RTKN RTKN2 RTL6 RTL8A RTL8C RTN1 RTN3 RTN4R RUBCN RUFY2 RUNDC1 RUSC1 RXRA
RYBP S100A14 S100A16 S100P S1PR1 SACK1D SACK1G SACS SAE1 SAMD8 SAPCD2 SARS1 SASH1 SAXO6 SBDS SCAF11 SCAF4 SCAMP1 SCAMP4 SCAMP5 SCARB2 SCD SCNN1A SCP2 SCRN1
SDAD1 SDC4 SDE2 SEC11A SEC11C SEC13 SEC14L1 SEC16A SEC23B SEC24A SEC24C SEC31A SECISBP2 SEH1L SEL1L SELENOF SELENOI SELENON SEMA3C SEMA4B SEMA4C SEMA6D SEMA7A SENP8 SEPHS1
SEPHS2 SEPTIN2 SEPTIN8 SEPTIN9 SERBP1 SERP1 SERPINA1 SERPINB9 SERPINE2 SERTAD2 SERTAD3 SESN1 SESN2 SETD1A SETD4 SETDB1 SETX SF1 SF3A1 SFRP1 SFT2D3 SFXN1 SFXN3 SGK1 SGK3
SGMS1 SGMS2 SGO2 SGPL1 SGSH SGTA SH2D3C SH3BGRL2 SH3BGRL3 SH3BP2 SH3D19 SH3PXD2A SHC1 SHE SHMT2 SHOC2 SHROOM3 SIAE SIAH2 SIGMAR1 SIK1 SIK2 SIN3B SIRPA SIRT1
SKI SLAIN2 SLC12A6 SLC16A1 SLC16A2 SLC19A2 SLC1A2 SLC1A4 SLC20A1 SLC22A23 SLC23A2 SLC25A23 SLC25A25 SLC25A29 SLC25A3 SLC25A39 SLC25A44 SLC29A2 SLC29A3 SLC2A1 SLC2A13 SLC31A1 SLC31A2 SLC33A1 SLC35D1
SLC35E1 SLC35F6 SLC35G1 SLC36A1 SLC37A3 SLC38A1 SLC38A2 SLC38A7 SLC39A13 SLC39A14 SLC39A9 SLC43A3 SLC44A1 SLC44A2 SLC45A4 SLC4A7 SLC5A3 SLC66A1 SLC6A6 SLC6A8 SLC71A2 SLC75A1 SLC7A1 SLC7A2 SLC7A5
SLC7A6OS SLC9A1 SLC9A6 SLCO3A1 SLCO4A1 SLMAP SMAD2 SMAD3 SMAP2 SMARCAD1 SMARCD1 SMARCE1 SMC1A SMC3 SMCR8 SMG1 SMG5 SMIM13 SMIM43 SMIM7 SMNDC1 SMO SMPD4 SMPDL3A SMS
SNAP47 SNAPC3 SNRK SNRNP200 SNRNP27 SNRNP40 SNRNP70 SNRPD2 SNTA1 SNTB2 SNX1 SNX2 SNX27 SNX30 SOAT1 SOBP SOCS3 SOD2 SORBS1 SORL1 SORT1 SOX11 SOX13 SOX18 SOX4
SOX5 SOX7 SP1 SPAG9 SPATA13 SPICE1 SPIN1 SPIN4 SPINDOC SPINT2 SPIRE1 SPOCK1 SPON1 SPRY4 SPRYD3 SPTBN1 SPTY2D1 SQSTM1 SRCIN1 SREBF2 SRF SRGN SRM SRPK1 SRPK2
SRPRA SRRM1 SRRM2 SRRM4 SRSF1 SRSF10 SRSF11 SRSF12 SRSF2 SRSF3 SRXN1 SS18L1 SS18L2 SSBP2 SSH2 SSR1 SSTR1 SSU72 ST13 ST3GAL1 ST3GAL2 ST8SIA3 STAG1 STARD4 STARD7
STAT3 STAT6 STC1 STC2 STEAP2 STK10 STK17A STK35 STK38 STK4 STK40 STMN1 STRADB STRN4 STT3A STX3 STXBP4 STXBP5 SUDS3 SULF2 SUMF2 SUMO3 SUN2 SUPT16H SUPT5H
SURF4 SVEP1 SWAP70 SYNCRIP SYNGR3 SYNJ2 SYNJ2BP SYNRG SYPL1 SYS1 SYS1-DBNDD2 SZRD1 TACC1 TACC2 TAF5L TAGLN2 TAMALIN TANC1 TANC2 TAOK1 TAX1BP1 TBC1D10B TBC1D13 TBC1D20 TBC1D22B
TBC1D24 TBC1D5 TBC1D9 TBC1D9B TBL1XR1 TBX3 TCAP TCEA1 TCEAL9 TCIRG1 TCTA TDP2 TDRKH TEAD1 TEDC2 TENT4A TENT4B TEPSIN TET3 TEX261 TFAP2A TFAP2C TFPI2 TFRC TGFBR2
TGFBR3 TGIF1 TGIF2 TGIF2-RAB5IF TGOLN2 TGS1 THAP5 THBS1 THOC5 THRAP3 THSD4 THY1 TIAL1 TIAM2 TIGAR TIMCC TIMM10B TIMM13 TIMM50 TIMP2 TIMP3 TIPARP TIPRL TJAP1 TKT
TLE1 TM6SF1 TM9SF3 TM9SF4 TMA16 TMBIM4 TMBIM6 TMCC3 TMED1 TMED10 TMED8 TMED9 TMEM106B TMEM123 TMEM129 TMEM138 TMEM167A TMEM170B TMEM175 TMEM178B TMEM179B TMEM184B TMEM184C TMEM245 TMEM248
TMEM250 TMEM256-PLSCR3 TMEM259 TMEM263 TMEM267 TMEM268 TMEM43 TMEM50A TMEM52B TMEM54 TMEM87A TMEM91 TMOD3 TMPO TMT1A TMTC2 TMX1 TNFAIP1 TNFAIP3 TNFRSF10B TNFRSF13C TNKS TNKS2 TNNC1 TNPO1
TNPO2 TNPO3 TNR TNRC6A TNRC6B TNS1 TNS3 TOB2 TOLLIP TOMM20 TOR1A TP53INP1 TPD52 TPD52L2 TPI1 TPM3 TPM4 TPP1 TPPP TPRA1 TPT1 TRABD TRAF7 TRAM1 TRAPPC10
TRAPPC14 TRAPPC4 TRERF1 TRIB1 TRIB3 TRIM14 TRIM33 TRIM35 TRIM44 TRIM8 TRIO TRIOBP TRMT61A TRNP1 TSC1 TSC2 TSEN15 TSHZ1 TSKU TSLIG3A TSN TSPAN14 TSPAN7 TSPAN9 TSPYL4
TTBK1 TTBK2 TTC1 TTC19 TTC4 TTC5 TTL TTLL12 TTPAL TTYH3 TUFT1 TULP4 TUSC3 TXLNA TXNIP TYRO3 TYSND1 UAP1L1 UBA52 UBALD1 UBALD2 UBE2D1 UBE2D3 UBE2E2 UBE2G1
UBE2G2 UBE2Q1 UBE2QL1 UBE2V2 UBE2W UBE2Z UBE3C UBE4A UBFD1 UBN2 UBR1 UBR4 UBR7 UBXN2B UBXN4 UBXN7 UFM1 UHMK1 ULK1 ULK3 UNC119B UNK UNKL UPK3BL1 UPK3BL2
UQCRB USP1 USP12 USP14 USP25 USP28 USP33 USP39 USP7 UTP14C VAMP1 VAMP2 VAMP3 VAMP8 VANGL1 VAPA VASH1 VAT1 VCAN VCP VCPIP1 VCPKMT VDAC1 VEGFA VEZF1
VGLL4 VHL VLDLR VMA21 VMP1 VOPP1 VPS13B VPS26B VPS29 VPS35 VPS37B VPS39 VPS45 VPS53 VPS72 VTI1B WAC WASF1 WASF2 WBP11 WBP1L WBP2 WDFY1 WDR26 WDR37
WDR6 WDR7 WDR77 WDR82 WDR89 WDTC1 WFS1 WIPF2 WLS WNT10B WWC2 XBP1 XIAP XIRP2 XPO1 XPO4 XPO5 XPO6 XPO7 XYLB YAP1 YBX3 YIPF6 YKT6 YLPM1
YOD1 YPEL2 YPEL3 YTHDF1 YWHAB YWHAE YWHAH YWHAQ YWHAZ YY1AP1 Z82190.2 Z83844.2 ZBTB1 ZBTB18 ZBTB33 ZBTB34 ZBTB35 ZBTB38 ZBTB41 ZBTB47 ZBTB6 ZBTB7B ZC3H12C ZC3H13 ZC3H14
ZC3H15 ZC3H7A ZC3H7B ZC3HAV1 ZCCHC14 ZCCHC24 ZCCHC3 ZDHHC16 ZDHHC18 ZDHHC20 ZDHHC8 ZDHHC9 ZEB1 ZFAND5 ZFC3H1 ZFHX3 ZFP14 ZFP36L1 ZFP41 ZFP91 ZFX ZFYVE21 ZFYVE26 ZFYVE27 ZHX3
ZIC5 ZMAT3 ZMIZ1 ZMIZ2 ZMYM2 ZNF12 ZNF148 ZNF197 ZNF207 ZNF217 ZNF236 ZNF263 ZNF264 ZNF275 ZNF304 ZNF317 ZNF346 ZNF395 ZNF436 ZNF444 ZNF451 ZNF483 ZNF512B ZNF514 ZNF516
ZNF532 ZNF561 ZNF562 ZNF587 ZNF592 ZNF609 ZNF627 ZNF668 ZNF687 ZNF697 ZNF706 ZNF711 ZNF714 ZNF740 ZNF805 ZNF844 ZNFX1 ZNHIT1 ZRANB1 ZSCAN25 ZXDB ZYG11B
